microRNA set: rRNA binding (GO:0019843)
Species: Mus musculus
Database: miEAA, GO Annotations indirect mature

microRNAs (53):
mmu-miR-10b-5p mmu-miR-290a-5p mmu-miR-1192 mmu-miR-466d-5p mmu-miR-7078-3p mmu-miR-1199-5p mmu-miR-466l-5p mmu-miR-1933-5p mmu-miR-124-3p mmu-miR-709 mmu-miR-3086-3p mmu-miR-1897-5p mmu-miR-425-5p mmu-miR-665-3p mmu-miR-467f mmu-miR-669c-3p mmu-miR-5101 mmu-miR-339-5p mmu-miR-466m-3p mmu-miR-706 mmu-miR-489-3p mmu-miR-5106 mmu-miR-466q mmu-miR-690 mmu-miR-669e-3p
mmu-miR-466n-3p mmu-miR-3473c mmu-miR-466f-3p mmu-miR-466o-3p mmu-miR-129-5p mmu-miR-495-3p mmu-miR-3086-5p mmu-miR-3082-5p mmu-miR-3089-5p mmu-miR-466i-3p mmu-miR-329-3p mmu-miR-298-5p mmu-miR-7013-3p mmu-miR-878-3p mmu-miR-574-5p mmu-miR-3472 mmu-miR-1195 mmu-miR-466k mmu-miR-804 mmu-miR-5107-5p mmu-miR-10a-5p mmu-miR-7b-5p mmu-miR-292a-5p mmu-miR-876-5p mmu-miR-674-5p
mmu-miR-3473d mmu-miR-466i-5p mmu-miR-362-3p
